Term: gonadal dysgenesis
Species: Homo sapiens
Database: DISEASES (Jensen lab), knowledge channel; confidence from 1 to 5
Description: A disorder of sexual development that is characterized by a progressive loss of germ cells on the developing gonads of an embryo.
Identifier: DOID:14447
Synonyms: gonadal agenesis; gonadal dysgenesis syndrome
Parent terms: is a disorder of sexual development; is a hypogonadism
Child terms with annotated genes: Perrault syndrome (5); 46,XX sex reversal (5); 46,XY complete gonadal dysgenesis (11); Turner syndrome (1)

Genes annotated directly: confidence 5, MedlinePlus (14):
NR5A1, SOX3, DHX37, WT1, ZFPM2, NR0B1, DMRT1, MAP3K1, SHOX, DHH, SOX9, CBX2, SRY, FTHL17

Further genes annotated to more specific terms (5):
- CLPP (caseinolytic mitochondrial matrix peptidase proteolytic subunit)
- HARS2 (histidyl-tRNA synthetase 2, mitochondrial)
- HSD17B4 (hydroxysteroid 17-beta dehydrogenase 4)
- LARS2 (leucyl-tRNA synthetase 2, mitochondrial)
- TWNK (twinkle mtDNA helicase)
